microRNA set: PPP1R12C
Species: Homo sapiens
Database: miEAA, miRTarBase mature

microRNAs (17):
- hsa-miR-1224-3p
- hsa-miR-532-3p
- hsa-miR-7107-5p
- hsa-miR-1306-5p
- hsa-miR-1260b
- hsa-miR-103a-3p
- hsa-let-7b-5p
- hsa-miR-130b-5p
- hsa-miR-1234-3p
- hsa-miR-32-5p
- hsa-miR-125b-2-3p
- hsa-miR-92b-3p
- hsa-miR-4793-5p
- hsa-miR-1260a
- hsa-miR-8057
- hsa-miR-92a-3p
- hsa-miR-6778-3p
